mir1204
Homo sapiens, Harmonizome dataset GeneRIF Biological Term Annotations

microRNA 1204. microRNAs (miRNAs) are short (20-24 nt) non-coding RNAs that are involved in post-transcriptional regulation of gene expression in multicellular organisms by affecting both the stability and translation of mRNAs. miRNAs are transcribed by RNA polymerase II as part of capped and polyadenylated primary transcripts (pri-miRNAs) that can be either protein-coding or non-coding. The primary transcript is cleaved by the Drosha ribonuclease III enzyme to produce an approximately 70-nt stem-loop precursor miRNA (pre-miRNA), which is further cleaved by the cytoplasmic Dicer ribonuclease to generate the mature miRNA and antisense miRNA star (miRNA*) products. The mature miRNA is incorporated into a RNA-induced silencing complex (RISC), which recognizes target mRNAs through imperfect base pairing with the miRNA and most commonly results in translational inhibition or destabilization of the target mRNA. The RefSeq represents the predicted microRNA stem-loop. [provided by RefSeq, Sep 2009] (NCBI Entrez Gene Database, 100302185)

Set type: biological term
Association: gene-biological term associations from literature-supported statements describing functions of genes
Measurement: association by literature curation

Genes (3):
PVT1, MIR1204, TP53
